ammonium transport
Homo sapiens, miEAA, miRPathDB GO Biological process mature

microRNAs (3):
- hsa-miR-148b-3p
- hsa-miR-203a-3p
- hsa-miR-9-5p
